ZNF776 (zinc finger protein 776)
Homo sapiens, ChEA3, GTEx co-expression library

Content: the 300 genes whose expression follows the factor's most closely across GTEx samples

Co-expressed genes (300):
ZNF671 ZNF182 ZNF551 ZNF253 ZNF417 ZNF606 ZNF549 ZNF211 RAD51-AS1 ZNF418 ZNF493 KIN CAPN10-DT ZNF814 ACBD6 JRK MTERF4 ZNF594 ZNF780B ZNF862 MCM3AP-AS1 ZNF605 HARS2 VN1R1 PAPOLG
TRIM52 RPAP2 ZNF175 ZNF772 ZNF419 ZIK1 ZNF33A TRMT9B ZKSCAN7 LHX4 KMT5B SP4 GPATCH8 CELF1 SPRY3 SNRNP48 ZSWIM1 ZNF75A DNAJC3-DT ZNF337 HINFP EPM2AIP1 PAXIP1 KBTBD7 ZNF132
ZNF14 ZNF547 RPL32P3 MIR4453HG SLC35E2A ZNF250 DFFB SMG1 AVIL ZNF780A PTGR3 ZNF45 PKNOX1 PNISR KDM4B ORC4 ZNF674 ZNF816 ZNF550 ZNF510 MAU2 CHD7 ZNF134 LINC01089 RBM4B
C2CD5 ZNF7 PTPN4 C10orf95-AS1 MED23 PRKCZ-AS1 CLK4 TYW5 ZNF585A C2orf68 USP49 ZSCAN30 ZNF785 ZNF248 UNKL SNRNP70 LUC7L3 ZNF429 SPIN3 ZNF585B EPB41 ZNF530 FAM13A-AS1 CROCCP3 PRANCR
TMEM260 MTG2 ZNF767P EPC1 ZNF235 PURB CEP295 REV1 USP3 GOLGA8A ZNF91 RSBN1L PAXIP1-DT ZNF180 TSC1 ZNF227 ANKZF1 ZNF225 GIT2 TRIM68 HECTD4 ZNF737 PISD RMI1 AKT2
ALS2 ING4 ZNF222 RAB37 BRICD5 TAS2R4 AASDH PRDM10 EML5 MORN1 PPP1R3E ANKRD49 ZNF284 RNF146 PWWP2A HYCC2 ZNF382 NRF1 ZNF879 C20orf204 CECR2 ZNF701 ZNF133 ZFP3 RSBN1
ZNF528 DDX17 PATJ TNRC6B C8orf44 ZNF274 MAMDC4 ZNF169 CNPY1 C1orf220 LYSMD1 ZBTB26 RBM15-AS1 ZNF445 POGZ MTCL1 LIN7A MED17 LINC00304 ZNF793 ZNF154 ZNF702P ZNF252P-AS1 LINC01948 PPIP5K1
AP4B1-AS1 CLUHP3 ZBTB34 LINC00173 ZNF346 SLC35E2B CRTAM UBR2 ZSWIM3 ZNF304 ZIC4 GABRA6 BARHL2 TUT4 SH3BP5L TMEM266 KLHL28 WDR33 ABLIM1 ZNF140 LINC01772 ZNF224 PHF20L1 RCHY1 CDH15
CDK13 OR10AD1 ING3 ADCY10P1 GLCCI1 TIA1 ZSCAN26 EN2 ZNF587 ZNF30 FLT3 XKR7 ZNF420 TUBGCP4 SYNE4 ZNF112 USP45 TIGD7 MKRN7P RIC3 ZNF319 ZIC3 ZNF254 CCDC175 VSX1
PPFIA4 PKD1 ZNF334 CHN2 RC3H1 ZBTB6 AKAIN1 USP21 TUBA8 MSL2 CAMKK2 CHTOP ZFP62 WSCD2 ACVR2B ZCCHC8 ZFP30 MTCL2 ZC3H8 TUBGCP6 ZNF32-AS1 TMEM81 ZNF285 ZNF439 RBBP5
TEFM ADAM20P1 STXBP5L GPAT4 ZIC5 ZBTB18 GPALPP1 AP4B1 TLE2 ZNF320 ZIC2 ZNF844 DCP2 SEC31B MIR124-1HG ZNF484 NEIL1 PLEKHD1 INTS6-AS1 ZNF614 RPRD2 KCNK9 ZNF157 ZNF407-AS1 DICER1-AS1
DEF8 MED28 ZC3H11A TMC2 SUPT20H AP1G2 NEUROD1 KCNJ12 SMG1P7 GDNF-AS1 SCYL3 UNCX BICRAL SLC35F4 CCNP OSGEP SFI1 PDIK1L KRABD5 MDGA1 ZNF230 UBR5-DT CACNA1A LCN8 AFG3L1P
